microRNA set: AC011284.3
Species: Homo sapiens
Database: miEAA, NPInter precursor

microRNAs (2):
hsa-mir-150 hsa-mir-6766
